Angina Pectoris, Variant
Homo sapiens, DisGeNET, all sources

UMLS: C0002963
Class: Disease or Syndrome

Score below 0.1, mostly text-mined (26):
NOS3, ACE, EDN1, ALDH2, APOE, VPS51, ERCC8, CLCN1, CSH1, CSH2, HSPA9, HTR1B, HTR1D, HTR2A, KCNJ8, PCYT1A, ABCB1, PON1, LGI1, KL, ADIPOQ, MED23, ABCC9, AKR1A1, SMUG1,
CERNA3
